Gene list: GOBP_REGULATION_OF_CARBOHYDRATE_METABOLIC_PROCESS
Species: Homo sapiens
Database: MSigDB 2026.2.Hs, GO biological process
Description: regulation of carbohydrate metabolic process
Exact source: GO:0006109

Members (157):
ACACB, ACADM, ACTN3, ADCY10, ADCYAP1R1, ADIPOQ, ADIPOR1, AKT1, AKT2, ALDOB, AP2A1, APP, ARL2, ARNT, ARPP19, AVPR1B, BCKDK, C1QTNF12, C1QTNF3, CBFA2T3, CD244, CLK2, CLTC, CREB1, CRY1,
CTDSPL2, DDB1, DGAT2, DGKQ, DYRK2, EGF, EIF6, ENPP1, EP300, EPM2AIP1, ERFE, FBP1, FLCN, FOXK1, FOXK2, FOXO1, GAPDHS, GCG, GCK, GCKR, GIT1, GNB3, GNMT, GPER1, GPLD1,
GRB10, GSK3A, GSK3B, HAS2, HDAC4, HIF1A, IFNG, IGF1, IGF2, INPP5K, INS, INSR, IRS1, IRS2, JMJD8, KAT2A, KHK, LHCGR, MIR103A1, MIR107, MIR1271, MIR15B, MIR195, MLST8, MLXIPL,
MLYCD, MST1, MTCL2, MTOR, NCOA2, NCOR1, NFKB1, NNMT, NR0B1, NTSR1, NUPR1, OGT, P2RX7, P2RY1, P2RY6, PASK, PDGFB, PDK1, PDK2, PDK3, PDK4, PFKFB1, PFKFB2, PFKFB3, PFKFB4,
PGP, PHKA1, PHKG2, PLEK, PMAIP1, PPARA, PPARGC1A, PPP1CA, PPP1R3A, PPP1R3B, PPP1R3C, PPP1R3D, PPP1R3E, PPP1R3F, PPP1R3G, PPP2CA, PRKAA1, PRKAA2, PRKACA, PRKAG1, PRKAG2, PRKAG3, PRKN, PRXL2C, PSEN1,
PTH, PTH1R, PTPN2, RORA, RORC, RPTOR, SCARB2, SDHAF3, SELENOS, SIK1, SIRT1, SIRT6, SIRT7, SLC2A6, SLC45A3, SLC4A4, SNCA, SORBS1, SRC, STING1, TCF7L2, TFF3, TGFB1, TIGAR, TP53,
TRIM63, UCHL1, USP7, ZBTB20, ZBTB7A, ZFP92, ZNF692
